Organism: Homo sapiens
Source: Enrichr library Rare Diseases AutoRIF Gene Lists
Set type: genes associated with a disease
Resource: https://amp.pharm.mssm.edu/geneshot/

Genes (243):
PTP4A3, FOXC1, ICAM1, FOXO3, BIRC7, CPM, TG, KDR, CAST, RXRG, VIT, SPOCD1, MC1R, NME1, TTC28, VEGFA, IDH1, SF3B1, HDAC1, GSTP1, GFAP, LYVE1, NPS, PTS, ANXA2,
ACTB, BRCA1, MKI67, TRPM8, SRC, HIF1A, EPCAM, CD68, KIT, KY, CALY, SRL, DDX21, ALK, PDGFA, RET, PROM1, XIAP, SPARC, EIF1AX, RAX, PEA15, TTPA, PAM, THBS1,
FABP3, KRT8, MIP, F2, CFLAR, LASP1, TRPA1, TWIST1, PRAME, RPE, CDKN1B, CD1D, POLE, RB1, TP53, LBH, HGF, TPI1, ABO, BCL2L11, PDPN, PFKM, CISH, CD44, BCR,
CDKN2A, PPARD, BID, HLA-A, FAP, SLC44A3, MCL1, ADAM10, CXCR4, RARG, GNA11, MDM2, KISS1, SRF, ARC, BAX, PLCB4, PTGS2, SP6, OLAH, RXRA, CANT1, LIF, CSMD1, PERP,
CD4, HES1, PVR, RASSF1, TGFB2, RAB31, CHL1, JAG2, CXCL1, CCND1, HMGB1, MITF, MMP9, FASLG, PRDM16, TERT, SLN, MYC, SLC2A1, PIK3R1, RAD51, CEACAM5, RELA, TLR5, HRAS,
CDK5R1, PDCD1, SST, ZEB1, MMUT, BRCA2, BRAF, MARCO, NOTCH1, CXCL10, CXCL11, BAP1, C3, PARK7, HES5, VIM, SERPINB5, S100B, TOX, TTC3, STAT3, SIRT2, CDK2, PIP, PMEL,
OCM, PAX6, ARPC1B, CD34, PEBP1, CX3CR1, EGR1, ROS1, GRM1, HIC1, ART3, CXCL8, ANG, PMAIP1, H2AX, GPNMB, PCNA, IGF1R, CYSLTR2, SRI, SIX6, P2RX7, TYR, CTSA, CASP3,
PTEN, CDK4, CD163, STIM1, NES, AFP, POR, MMP2, COIL, TTF1, MLANA, HLA-B, MVP, TNF, ADA, BMP7, CCL5, CCL2, F10, TJP1, CASP8, IL10, PDGFB, FGF2, NUMB,
GNAQ, EGFR, NRAS, SIRT1, ETS1, CDKN1A, MIF, FADD, CXCL3, APP, NOTCH2, MCAM, EPHA2, GK, CXCL9, BAD, TP53BP1, CCR7, BRD4, RAC1, ATM, TRPM1, CDX2, NF1, STH,
CRP, ORAI1, E2F1, BIRC5, STRAP, HPD, KTN1, TRPV1, PDF, JUNB, CPZ, FAS, TYRP1, HMG20B, PHLPP2, REN, MVD, DLK2

Gene list: Intraocular melanoma
